GO term: U4 snRNA binding
Species: Macaca mulatta
Database: Gene Ontology annotations
Description: Binding to a U4 small nuclear RNA (U4 snRNA).
Identifier: GO:0030621
Parent terms: is a snRNA binding
Aspect: molecular function
Evidence codes: IBA biological aspect of ancestor; IEA electronic annotation

Genes annotated directly (1):
- PRPF4 (pre-mRNA splicing tri-snRNP complex factor PRPF4): enables, IBA

Genes annotated directly: enables, IEA (5):
- DDX39B (DExD-box helicase 39B)
- GEMIN5 (gem nuclear organelle associated protein 5)
- PRPF31 (pre-mRNA processing factor 31)
- SART3 (spliceosome associated factor 3, U4/U6 recycling protein)
- SNU13 (small nuclear ribonucleoprotein 13)
